Rhodococcus qingshengii: curated Gene Ontology annotations
Source: UniProt-GOA
Evidence codes: EXP inferred from experiment

2'-hydroxybiphenyl-2-sulfinate desulfinase activity (molecular function, GO:0018740)
- dszB (2'-hydroxybiphenyl-2-sulfinate desulfinase): enables, EXP PMID:9634856; enables, EXP PMID:31545606

FMN reductase (NADH) activity (molecular function, GO:0052874)
- dszD (NADH:FMN oxidoreductase): enables, EXP PMID:9634856; enables, EXP PMID:20349330

dibenzothiophene monooxygenase activity (molecular function, GO:0018640)
- dszC (Dibenzothiophene monooxygenase): enables, EXP PMID:8824615; enables, EXP PMID:9634856

dibenzothiophene sulfone monooxygenase (NADH) activity (molecular function, GO:0018679)
- dszA (Dibenzothiophene-sulfone monooxygenase): enables, EXP PMID:9634856
